Organism: Homo sapiens
Source: Enrichr library BioPlex 2017
Set type: proteins that physically interact with the named protein or belong to its complex
Resource: http://bioplex.hms.harvard.edu/

Genes (11):
- ZFC3H1 (zinc finger C3H1-type containing)
- TIMCC (TIM double twin CX3C motif chaperone)
- EEF1D (eukaryotic translation elongation factor 1 delta)
- SYNCRIP (synaptotagmin binding cytoplasmic RNA interacting protein)
- PRMT8 (protein arginine methyltransferase 8)
- HNRNPF (heterogeneous nuclear ribonucleoprotein F)
- NAA40 (N-alpha-acetyltransferase 40, NatD catalytic subunit)
- RPS2 (ribosomal protein S2)
- MRPL38 (mitochondrial ribosomal protein L38)
- HNRNPLL (heterogeneous nuclear ribonucleoprotein L like)
- RBM4B (RNA binding motif protein 4B)

Gene set: ANGEL2
